Gene set: g0 to g1 transition
Species: Homo sapiens
Database: Harmonizome dataset GO Biological Process Annotations 2015
Description: The mitotic cell cycle phase transition whose occurrence commits the cell from the G0 quiescent state to the G1 phase. Under certain conditions, cells exit the cell cycle during G1 and remain in the G0 state as nongrowing, non-dividing (quiescent) cells. Appropriate stimulation of such cells induces them to return to G1 and resume growth and division. The G0 to G1 transition is accompanied by many changes in the program of gene expression. (Gene Ontology, GO_0045023)
Link: http://amigo.geneontology.org/amigo/term/GO:0045023
Set type: biological process

Genes (2):
CDK3, MDM4
